TRAIP
Homo sapiens, Harmonizome dataset Pathway Commons Protein-Protein Interactions

TRAF interacting protein. This gene encodes a protein that contains an N-terminal RING finger motif and a putative coiled-coil domain. A similar murine protein interacts with TNFR-associated factor 1 (TRAF1), TNFR-associated factor 2 (TRAF2), and cylindromatosis. The interaction with TRAF2 inhibits TRAF2-mediated nuclear factor kappa-B, subunit 1 activation that is required for cell activation and protection against apoptosis. [provided by RefSeq, Jul 2008] (NCBI Entrez Gene Database, 10293)

Link: http://www.ncbi.nlm.nih.gov/gene/10293
Set type: interacting protein
Association: protein-protein associations from low-throughput or high-throughput protein-protein interaction data
Measurement: association by data aggregation

Genes (35):
APP, CYLD, FLII, FYN, GRB2, HNF4A, NCK1, PLCG1, POLH, POLK, RAD21, RNF114, RNF4, SYK, TBK1, TNFRSF1B, TNFRSF8, TRAF1, TRAF2, TRAF3, TRAF5, TRAF6, TRIM23, TRIM41, TSG101,
UBC, UBE2D1, UBE2D2, UBE2D3, UBE2H, UBE2K, UBE2U, UBE2Z, UBOX5, USP2
